breast
Homo sapiens, Harmonizome dataset TISSUES Curated Tissue Protein Expression Evidence Scores

The fore or ventral part of the body between the neck and the abdomen. (BRENDA Tissue and Enzyme Source Ontology, BTO_0000149)

Set type: tissue
Association: protein-tissue associations by integrating evidence from manual literature curation
Measurement: association by literature curation

Genes (713):
A1BG, AACS, ABCC11, ABCF1, ABCG2, ACACA, ACADSB, ACIN1, ACT, ACTG2, ACTN4, ACTR6, ACVR2A, ACYP1, ADAM11, ADAM15, ADAM9, ADK, AFG2B, AGR2, AHSG, AKR1D1, AMPH, ANK3, ANKFY1,
ANKRD17, ANKRD6, APCDD1L, AQR, ARHGAP35, ARHGAP8, ARL2BP, ARL8A, ARMC10, ATG16L1, ATP11B, ATP2C1, ATP6V1H, ATP8B2, ATXN3, AURKA, AVPR2, AZGP1, B3GALNT2, B4GALT5, BACC1, BAG1, BARD1, BAZ2B, BCAR1,
BECN1, BFSP1, BICDL1, BIN2, BIRC5, BLID, BLTP2, BOD1L1, BPHL, BRCA1, BRME1, BTC, BTN1A1, BTN3A3, C14orf93, C1orf115, C4A, C4B, CALCOCO2, CALCR, CALML4, CANT1, CAPZA2, CARMIL1, CARS2,
CASC3, CASP8AP2, CBR1, CCDC107, CCDC134, CCNG1, CCNI2, CCNT1, CCPG1, CCT8, CD320, CD36, CD44, CD59, CDC42EP1, CDK1, CDK5R1, CDK7, CDKN2C, CEL, CENPE, CENPF, CEP162, CEP170B, CEP57,
CEP85L, CFAP298, CHAD, CHEK1, CHEK2, CHRDL2, CHRFAM7A, CHRNA7, CIP2A, CLCN7, CLDN7, CLEC3A, CLMN, CLTC, CLU, CMAS, CMC2, CMYA5, CNOT11, CNOT4, COA3, COA4, COG7, COL4A3, COL9A1,
COMMD4, COPRS, COPS7A, COQ10A, COQ8A, COQ8B, CRISPLD2, CSN1S1, CSN2, CSN3, CSTF3, CTNNBL1, CTSO, CTTN, CUL1, CXCL16, CYB561, CYP2A6, CYP2C8, CYP2C9, CYP2U1, CYP4Z1, CYREN, CYTIP, DAZAP2,
DBNL, DCAF1, DCT, DCTN5, DDR1, DDX19B, DEAF1, DEPDC1B, DEPTOR, DFFA, DIAPH1, DIAPH3, DIP2A, DIPK2B, DIXDC1, DLG4, DNAJC11, DOC2A, DOK7, DONSON, DSEL, DUSP5, DYSF, E2F8, EBAG9,
EDARADD, EEPD1, EGLN2, EIF3A, EIF3E, EIF4E2, ENAH, EPN1, ERBB2, ERBB4, ERGIC3, ERH, ESCO1, ESF1, ESR1, ESR2, ESRP1, ETV5, EVPL, EXOC2, EXOC7, EXOSC2, F2, FABP3, FABP7,
FASTKD1, FASTKD4, FBH1, FBXW2, FGB, FGFR2, FGFR4, FGG, FGGY, FIBP, FKBP4, FN3KRP, FOLR1, FOXA1, FUT7, FXYD3, GABRA5, GABRB2, GAL3ST4, GALNT6, GGA2, GGT6, GHDC, GLRX2, GLS2,
GLYCAM1, GNAI2, GNL2, GOLGA7, GON4L, GPR157, GPSM1, GREB1, GRPR, GSDMD, GSDME, GSTK1, GYG2, H1-2, HACL1, HCFC1, HCFC1R1, HDAC2, HDLBP, HHEX, HIVEP2, HM13, HMGA1, HMGB1, HMMR,
HNRNPC, HNRNPK, HP, HPN, HPX, HSPA5, HSPA9, HSPB1, HSPD1, ICE2, IFT22, IGHA2, IKBKG, IL22RA2, IMMT, INF2, ING1, ING2, INO80C, INSIG1, ITIH5, ITPRID2, JARID2, JCHAIN, JTB,
KANSL1, KCNJ11, KCTD17, KDM5B, KIAA0586, KIAA1217, KIF15, KLC2, KLK12, KMT5B, KPNA1, KPNA2, KPNB1, KRIT1, KRT16, KRT19, KRT7, KRT81, KTN1, LALBA, LAMP1, LARP1, LASP1, LCK, LDAF1,
LGALS1, LGALS3BP, LGR6, LIMS2, LIN7A, LMAN1, LMCD1, LMO4, LPL, LPO, LRG1, LRRC26, LRRC59, LSM14A, LSM4, LTF, LY6E, LYSMD3, LYZ, MAGED2, MAGI3, MAP7D1, MARVELD3, MATR3, MAX,
MC1R, MCL1, MCM10, MDM4, MEAK7, MEOX1, METTL17, MFGE8, MIMS2, MLPH, MLST8, MMP13, MMP17, MMP19, MPHOSPH10, MPP7, MRC1, MRPL17, MRPL20, MRPL41, MTA1, MTA2, MTFMT, MTHFD1L, MTPAP,
MUC1, MUC15, MUC4, MUCL1, MYH4, MYO18A, NADSYN1, NAGPA, NAT10, NBPF1, NBPF10, NBPF11, NBPF12, NBPF15, NBPF9, NCAPD2, NCOA4, NDUFA13, NEK2, NEK4, NEU3, NEU4, NOD1, NOD2, NONO,
NOTCH2, NPHP3, NPIPB3, NR1H2, NR2F2, NRG1, NRIP1, NRP1, NRP2, NSUN5, NUDT1, NUPR1, NUTF2, OASL, OAZ3, OGDH, ORAI1, OSGIN1, OTUD4, OVOL2, PA2G4, PACSIN3, PARM1, PARP10, PARP9,
PARS2, PARVA, PCBP2, PCYOX1, PDCD11, PDIA3, PDLIM7, PDZRN4, PEPD, PES1, PEX1, PFDN6, PGAM1, PGAM2, PGAP1, PGAP2, PGLYRP2, PGR, PHB1, PHF19, PIAS3, PIGM, PIGR, PIK3C2B, PIK3C2G,
PIK3IP1, PIP, PKD2, PKP4, PLAGL1, PLD3, PLEKHA8, PLG, PLK4, PLPP6, PLS3, PMCH, PMPCA, PODNL1, POLL, POMGNT1, POP5, POTEF, POU5F1B, PPP1R14C, PPP1R8, PPP2R5A, PPP4C, PREX2, PRKAA1,
PRL, PRLR, PRMT5, PRPF31, PRPS2, PRRC2C, PRSS50, PSAP, PSMA6, PSMC1, PSMD5, PSMD6, PSME4, PTBP1, PTGES, PTK6, PTP4A1, PTP4A2, PTPN13, PTPN14, PTPN6, PTPRR, PTPRU, PUS1, QARS,
QRSL1, RAB27A, RAB34, RAB4B, RABEP2, RABEPK, RABGAP1, RAE1, RARB, RBCK1, RBM22, RBM25, RBMX, RBMXL1, RCAN1, RCC1, RDH5, RER1, REV1, RGS12, RHEB, RHOA, RIC3, RIMBP2, RNF128,
RNF135, RNF20, RNF31, RNF40, ROPN1B, RPAP1, RPL10, RPL29, RPL30, RPL7, RPLP2, RPP14, RPS12, RPS16, RPS19, RPS19BP1, RPS27, RPS6KA2, RPUSD4, RRM1, RRM2, RUVBL2, RXRB, S100A11, S100A2,
S1PR5, SAFB, SARNP, SCARB2, SCD, SCPEP1, SDC1, SDHC, SDR42E1, SEBOX, SEC62, SEL1L2, SELENOT, SEMA6B, SEPHS1, SEPTIN1, SERINC2, SERPINB5, SFXN1, SFXN4, SGK3, SGO1, SH2B1, SHC1, SHMT1,
SIGMAR1, SIK3, SLAMF8, SLC16A11, SLC23A2, SLC24A5, SLC25A4, SLC2A5, SLC35C1, SLC3A2, SLC44A4, SLC52A3, SLC61A1, SLC6A14, SLC9A4, SLC9A6, SLCO1B1, SMAD1, SMARCC1, SMC5, SMPD4, SNAI1, SNCG, SNRPD2, SNTB2,
SNX14, SNX29, SOD2, SORT1, SP100, SPDEF, SPEF2, SPHK1, SPIN2B, SPINT1, SPNS1, SPP1, SPTSSB, SREK1, SRP68, SRPRB, SRXN1, ST14, ST6GALNAC2, STAG3L1, STAG3L2, STAG3L3, STAP2, STARD3, STC2,
STK26, STK3, STK4, SUCLG2, SUCO, SUN1, SVEP1, SYCP1, SYNCRIP, SYNE4, SYTL2, TAOK2, TBC1D10A, TBC1D16, TBC1D17, TBX3, TBX6, TCTN1, TDO2, TERF2, TFAP2B, TFAP2C, TFF1, THSD4, TIGD5,
TIMM8B, TIMP3, TLE1, TMEM116, TMEM198, TMEM256, TMEM259, TMEM51, TMTC1, TNC, TNKS2, TNRC18, TP53I3, TP73, TPD52, TPD52L1, TPD52L2, TPI1, TPM1, TPM2, TPM3, TPP2, TPRG1, TPT1, TRADD,
TRAF4, TRIM16, TRIM24, TRIM45, TRPC4AP, TSPAN17, TUBB, TUBB6, TUBD1, TUBG1, TUBG2, TXN, TXNRD1, UAP1, UBE2K, UBOX5, UBR4, UBTD2, UCK1, UFM1, UGT2B15, UHRF1, USE1, USP15, USP46,
USP7, UXT, VCPIP1, VEGFA, VIM, VPS13C, VWF, WDR1, WDR5, WNK1, WNT2B, WNT3A, WNT4, WNT7A, WNT7B, WWP1, XDH, XYLB, YPEL3, ZBED8L, ZBTB45, ZC3HC1, ZCCHC3, ZCCHC7, ZDHHC12,
ZFYVE1, ZMYND8, ZNF146, ZNF202, ZNF394, ZNF467, ZNF485, ZNF574, ZNF668, ZNF696, ZNHIT3, ZNHIT6, ZSCAN32
